decreased thymocyte apoptosis
Mus musculus (genes given as human orthologs), Harmonizome dataset MPO Gene-Phenotype Associations

reduction in the number of immature T cells located in the thymus that are undergoing programmed cell death (Mammalian Phenotype Ontology, MP_0009542)

Link: http://www.informatics.jax.org/searches/Phat.cgi?id=MP:0009542
Set type: phenotype
Association: gene-phenotype associations from phenotyping studies of knockout mice
Measurement: association by various assays depending on phenotype

Genes (13):
CD247, CDK6, DTX1, ETS1, KLF13, LCN2, MDM2, MDM4, NDRG1, PERP, PRKDC, TMEM109, TP53
